autosomal recessive cutis laxa type IIC
Rattus norvegicus, Rat Genome Database disease ontology annotations

An autosomal recessive cutis laxa type II classic type characterized by cardiovascular involvement that has material basis in homozygous mutation in the ATP6V1E1 gene on chromosome 22q11.

Identifier: DOID:0070140
Synonyms: ARCL2C; AUTOSOMAL RECESSIVE CUTIS LAXA TYPE 2C
Parent terms: is a autosomal recessive cutis laxa type II classic type
Evidence codes: ISO sequence orthology

Genes annotated directly (1):
- Atp6v1e1 (ATPase H+ transporting V1 subunit E1): ISO from OMIM; ISO from ClinVar PMID:25741868
